Relations of Homo sapiens H1-9P in curated interaction databases, through Pathway Commons

H1-9P interacts with API5 (IntAct/BioGRID) [PMID 30021884].